Organism: Mus musculus
Source: Alliance of Genome Resources curated wild-type expression (part 2 of 3)
Aspect: anatomical structure

Genes expressed here, continued:
- Lmo3 (LIM domain only 3): (TS21, RNA in situ) PMID:16597514
- Cbr3: (TS22, RNA in situ) PMID:12466854
- Npr3: (TS23, RNA in situ) PMID:21267068
- Ano6 (anoctamin 6): (TS21, RNA in situ) PMID:19059364
- Kifc2: (TS22, RNA in situ) PMID:14681479
- Nf2: (TS22, RNA in situ) PMID:14681479
- Alms1: (TS23, immunohistochemistry) PMID:26035863
- Cyp1b1: (TS22, RNA in situ) PMID:14681479
- Dlg1: (TS23, immunohistochemistry) PMID:23349879
- Cox7c: (TS22, RNA in situ) PMID:14681479
- Kirrel1: (TS27, immunohistochemistry) PMID:18022324
- Grtp1: (TS23, RNA in situ) PMID:21267068
- Pycr1: (TS22, RNA in situ) PMID:14681479
- Mecom: (TS22, RNA in situ) PMID:14681479
- Cndp1: (TS22, RNA in situ) PMID:14681479
- Siah1b: (TS22, RNA in situ) PMID:14681479
- Ca12: (TS22, RNA in situ) PMID:14681479
- Foxd3: (TS22, RNA in situ) PMID:14681479
- Nuf2: (TS22, RNA in situ) PMID:14681479
- Mtmr7: (TS22, RNA in situ) PMID:14681479
- Gsdme: (TS23, RT-PCR) PMID:11711860; (TS28, RT-PCR) PMID:11711860; 1 more
- Pnrc1: (TS22, RNA in situ) PMID:14681479
- Aldh1a3: (TS26, western) PMID:16615129; (TS28, RT-PCR) PMID:16615129; 4 more
- Spatc1l: (TS22, RNA in situ) PMID:12466854
- Nr2f6: (TS22, RNA in situ) PMID:14681479
- Pcca: (TS22, RNA in situ) PMID:14681479
- Dusp10: (TS22, RNA in situ) PMID:14681479
- Slc44a2: (TS28, RT-PCR) PMID:21986210; (TS26, immunohistochemistry) PMID:21986210
- Sp5: (TS23, RNA in situ) PMID:21267068
- Adcy4: (TS22, RNA in situ) PMID:14681479
- Nrtn: (TS22, RNA in situ) PMID:14681479
- Gmppb: (TS22, RNA in situ) PMID:14681479
- Septin10: (TS28, RT-PCR) PMID:22575789
- Aqp3: (TS22, RT-PCR) PMID:12031518; (TS26, RT-PCR) PMID:12031518; 2 more
- Per2: (TS22, RNA in situ) PMID:14681479
- Sim2: (TS22, RNA in situ) PMID:14681479
- Maob: (TS22, RNA in situ) PMID:14681479
- Sdhd (succinate dehydrogenase complex, subunit D, integral membrane protein): (TS22, RNA in situ) PMID:14681479
- Svop (SV2 related protein): (TS22, RNA in situ) PMID:14681479
- Arid5a: (TS22, RNA in situ) PMID:14681479
- Lum: (TS25, RNA in situ) PMID:15031101; (TS23, RNA in situ) PMID:21267068
- Arl13b (ADP-ribosylation factor-like 13B): (TS27, immunohistochemistry) PMID:30157434
- Mif: (TS22, RNA in situ) PMID:14681479
- Sbk1: (TS22, RNA in situ) PMID:14681479
- Sh3bgr: (TS22, RNA in situ) PMID:14681479
- Adgra3: (TS23, RNA in situ) PMID:21267068
- Tgfb2: (TS22, immunohistochemistry) PMID:1955457; (TS28, RNA in situ) PMID:10349630
- Pck2: (TS22, RNA in situ) PMID:14681479
- Trpm5: (TS26, RT-PCR) PMID:19834762; (TS25, RT-PCR) PMID:19834762; 2 more
- Cfap298: (TS22, RNA in situ) PMID:12466854
- Tbr1: (TS22, RNA in situ) PMID:14681479
- Gtf3c2: (TS22, RNA in situ) PMID:14681479
- Idh3g: (TS22, RNA in situ) PMID:14681479
- Wt1: (TS22, RNA in situ) PMID:14681479
- Spcs1: (TS22, RNA in situ) PMID:14681479
- Zeb2: (TS22, RNA in situ) PMID:14681479
- Slc9a9: (TS22, RNA in situ) PMID:14681479
- Epha6: (TS27, RT-PCR) PMID:12684176
- Got1: (TS22, RNA in situ) PMID:14681479
- B4galt6: (TS22, RNA in situ) PMID:14681479
- Tnc: (TS22, immunohistochemistry) PMID:10102501; (TS24, immunohistochemistry) PMID:10102501; 1 more
- Cd81: (TS22, RNA in situ) PMID:14681479
- Thrsp: (TS22, RNA in situ) PMID:14681479
- Ywhae: (TS22, RNA in situ) PMID:14681479
- Gbp2: (TS22, RNA in situ) PMID:14681479
- Ap1m2: (TS23, RNA in situ) PMID:21267068
- Sorcs1: (TS26, RNA in situ) PMID:24715575
- Ldhb: (TS22, RNA in situ) PMID:14681479
- Bmp4: (TS26, RNA in situ) PMID:9547240; (TS22, RNA in situ) PMID:14681479; 14 more
- Ca8: (TS22, RNA in situ) PMID:14681479
- Mmp14: (TS28, RT-PCR) PMID:27085457
- Eaf2: (TS23, RNA in situ) PMID:14517999; (TS22, RNA in situ) PMID:14517999
- Cldn6: (TS26, RNA in situ) PMID:34265170; (TS22, RNA in situ) PMID:34265170; 1 more
- Rfx3: (TS21, western) PMID:31956913; (TS23, western) PMID:31956913; 1 more
- Sned1: (TS23, RNA in situ) PMID:21267068
- Cdh10: (TS22, RNA in situ) PMID:14681479
- Pde4dip: (TS22, RNA in situ) PMID:14681479
- Bmpr1a: (TS22, RNA in situ) PMID:14681479
- Elmod1: (TS28, RNA in situ) PMID:22558334
- Gls: (TS22, RNA in situ) PMID:14681479
- Sucla2: (TS22, RNA in situ) PMID:14681479
- Otx1: (TS22, RNA in situ) PMID:14681479; (TS22, RNA in situ) PMID:17953485
- Crym: (TS23, RNA in situ) PMID:21267068
- Plcl2: (TS22, RNA in situ) PMID:14681479
- Lamc1: (TS22, RNA in situ) PMID:14681479
- Sod2: (TS22, RNA in situ) PMID:14681479
- Gm20186: (TS22, RNA in situ) PMID:14681479
- Minar2: (TS28, RT-PCR) PMID:35727972; (TS26, RT-PCR) PMID:35727972; 2 more
- Nr4a2: (TS22, RNA in situ) PMID:14681479
- Aspa: (TS22, RNA in situ) PMID:14681479
- Adcy1: (TS22, RNA in situ) PMID:14681479
- Gja1: (TS22, RNA in situ) PMID:14681479
- Pard6b: (TS27, immunohistochemistry) PMID:30157434
- Chst2: (TS22, RNA in situ) PMID:14681479
- Col4a1: (TS22, RNA in situ) PMID:14681479
- Mecp2: (TS22, RNA in situ) PMID:14681479
- Acsl1: (TS22, RNA in situ) PMID:14681479
- Pnck: (TS22, RNA in situ) PMID:14681479; (TS22, RNA in situ) PMID:17953485
- Pde7a: (TS22, RNA in situ) PMID:14681479
- Pfn1: (TS28, RT-PCR) PMID:30833597
- Ets2: (TS22, RNA in situ) PMID:12466854; (TS22, RNA in situ) PMID:14681479
- Cars1: (TS22, RNA in situ) PMID:14681479
- Rasgrf1: (TS22, RNA in situ) PMID:14681479; (TS22, RNA in situ) PMID:17953485
- Abl1: (TS22, RNA in situ) PMID:14681479
- Zfp423: (TS22, RNA in situ) PMID:14681479; (TS22, RNA in situ) PMID:17953485
- Slit3 (slit guidance ligand 3): (TS25, RNA in situ) PMID:10433822
- Snai1: (TS22, RNA in situ) PMID:14681479
- Pkdrej: (TS27, RT-PCR) PMID:19834762; (TS26, RT-PCR) PMID:19834762; 2 more
- Syt11: (TS22, RNA in situ) PMID:14681479
- Pcbp3: (TS22, RNA in situ) PMID:14681479
- Cdkn2d: (TS27, RNA in situ) PMID:19854167; (TS28, RNA in situ) PMID:19854167
- St6gal1: (TS22, RNA in situ) PMID:14681479
- Pgm2l1: (TS22, RNA in situ) PMID:14681479
- Slc4a8: (TS22, RNA in situ) PMID:14681479
- Twf2: (TS22, RNA in situ) PMID:14681479
- Polr1e (polymerase (RNA) I polypeptide E): (TS22, RNA in situ) PMID:14681479
- Sall1: (TS22, RT-PCR) PMID:35451126
- Rpn2: (TS22, RNA in situ) PMID:14681479
- Cdh11: (TS22, RNA in situ) PMID:14681479
- Mpp1: (TS24, RNA in situ) PMID:17584769
- Acadl: (TS22, RNA in situ) PMID:14681479
- Ripk4: (TS22, RNA in situ) PMID:12466854
- Ripply3: (TS22, RNA in situ) PMID:12466854
- Dach1: (TS24, immunohistochemistry) PMID:11543628
- Pde5a: (TS22, RNA in situ) PMID:14681479
- Atp2b1: (TS22, RNA in situ) PMID:14681479
- Nefm: (TS27, immunohistochemistry) PMID:20152827; (TS27, immunohistochemistry) PMID:35727972; 1 more
- Elovl6: (TS22, RNA in situ) PMID:14681479
- Tenm1: (TS22, RNA in situ) PMID:14681479
- Foxj2: (TS22, RNA in situ) PMID:14681479
- Ugt2b34: (TS22, RNA in situ) PMID:14681479
- Erg: (TS22, RNA in situ) PMID:14681479
- Gabrb1: (TS22, RNA in situ) PMID:17953485; (TS22, RNA in situ) PMID:14681479
- Wnt7a: (TS26, RT-PCR) PMID:12702652; (TS22, RNA in situ) PMID:12702652; 3 more
- Prkci: (TS27, immunohistochemistry) PMID:30157434
- Me2: (TS22, RNA in situ) PMID:14681479
- Efna2: (TS22, RNA in situ) PMID:14681479; (TS27, RT-PCR) PMID:12684176
- Nectin2: (TS22, immunohistochemistry) PMID:21798896
- Psap: (TS22, RNA in situ) PMID:14681479
- Podxl: (TS22, RNA in situ) PMID:14681479
- Cdh4: (TS22, RNA in situ) PMID:14681479
- Wnt4: (TS22, RNA in situ) PMID:14681479; (TS21, immunohistochemistry) PMID:40558515; 1 more
- Drg1: (TS22, RNA in situ) PMID:14681479
- Pfkl (phosphofructokinase, liver, B-type): (TS22, RNA in situ) PMID:14681479
- Map3k12: (TS22, RNA in situ) PMID:14681479
- Cyp26a1: (TS28, western) PMID:16615129; (TS22, RNA in situ) PMID:16615129; 5 more
- Kcna10: (TS27, immunohistochemistry) PMID:22446089; (TS28, immunohistochemistry) PMID:22446089
- Fhl1: (TS22, RNA in situ) PMID:14681479
- Soat1: (TS22, RNA in situ) PMID:14681479
- Man2b1: (TS22, RNA in situ) PMID:14681479
- Ckb: (TS22, RNA in situ) PMID:14681479
- Adat1: (TS22, RNA in situ) PMID:14681479
- Pcnt: (TS27, immunohistochemistry) PMID:30157434; (TS28, immunohistochemistry) PMID:30157434
- Inppl1: (TS22, RNA in situ) PMID:14681479
- Syncrip: (TS22, RNA in situ) PMID:14681479
- Aqp4: (TS27, RT-PCR) PMID:12031518; (TS22, RT-PCR) PMID:12031518; 2 more
- Kif15: (TS22, RNA in situ) PMID:14681479
- Hmga2: (TS23, RNA in situ) PMID:21267068; (TS22, RT-PCR) PMID:32246510; 1 more
- Galnt7: (TS22, RNA in situ) PMID:14681479
- Chrm3: (TS22, RNA in situ) PMID:14681479
- Pank4: (TS22, RNA in situ) PMID:14681479
- Mgp: (TS22, RNA in situ) PMID:14681479
- Ndel1: (TS22, RNA in situ) PMID:14681479
- Ssh3: (TS22, RNA in situ) PMID:14531860
- Ca3: (TS28, RNA in situ) PMID:23233153; (TS22, RNA in situ) PMID:14681479
- Irx1: (TS22, RNA in situ) PMID:14681479
- Hs6st1 (heparan sulfate 6-O-sulfotransferase 1): (TS23, RNA in situ) PMID:21267068; (TS22, RNA in situ) PMID:14681479; 1 more
- Ddx3x: (TS22, RNA in situ) PMID:14681479
- Gnpat: (TS22, RNA in situ) PMID:14681479
- Tyms: (TS22, RNA in situ) PMID:14681479
- Ube2k (ubiquitin-conjugating enzyme E2K): (TS22, RNA in situ) PMID:14681479
- Ccn3: (TS22, RNA in situ) PMID:14681479
- Ak3: (TS22, RNA in situ) PMID:14681479
- Mcoln1 (mucolipin 1): (TS25, RT-PCR) PMID:19834762; (TS27, RT-PCR) PMID:19834762; 2 more
- Syt4 (synaptotagmin IV): (TS22, RNA in situ) PMID:14681479
- Bace2 (beta-site APP-cleaving enzyme 2): (TS22, RNA in situ) PMID:14681479
- Mupc: (TS22, RNA in situ) PMID:14681479
- Smarca4: (TS22, RNA in situ) PMID:22513373; (TS22, RNA in situ) PMID:14681479
- Acox1: (TS22, RNA in situ) PMID:14681479
- Bach1: (TS22, RNA in situ) PMID:14681479
- Runx3 (runt related transcription factor 3): (TS22, RNA in situ) PMID:14681479
- Wnt11: (TS28, RT-PCR) PMID:26859490; (TS26, RT-PCR) PMID:12702652; 2 more
- Abcc4: (TS22, RNA in situ) PMID:14681479
- Fgf3: (TS27, RT-PCR) PMID:11335076
- Pgrmc1: (TS22, RNA in situ) PMID:14681479
- Cited2: (TS22, RNA in situ) PMID:14681479
- Ext2: (TS22, RNA in situ) PMID:14681479
- Trp53inp1: (TS22, RNA in situ) PMID:14681479
- Rcan1: (TS22, RNA in situ) PMID:14681479
- Strc: (TS27, immunohistochemistry) PMID:21165971; (TS28, immunohistochemistry) PMID:21165971
- Lrp2: (TS23, RNA in situ) PMID:21267068
- Pgk1: (TS22, RNA in situ) PMID:14681479
- Atp2b2: (TS26, RT-PCR) PMID:19339464; (TS27, RT-PCR) PMID:19339464; 2 more
- Ccdc88c: (TS27, immunohistochemistry) PMID:29229865; (TS24, immunohistochemistry) PMID:29229865
- Ube2g2: (TS22, RNA in situ) PMID:14681479
- Rgma: (TS22, RNA in situ) PMID:14985445
- Foxm1: (TS22, RNA in situ) PMID:14681479
- Galnt3 (polypeptide N-acetylgalactosaminyltransferase 3): (TS22, RNA in situ) PMID:14681479
- Sdha: (TS22, RNA in situ) PMID:14681479
- Gstm5: (TS22, RNA in situ) PMID:14681479
- Carns1: (TS22, RNA in situ) PMID:14681479
- Cat: (TS22, RNA in situ) PMID:14681479
- Ets1: (TS22, RNA in situ) PMID:14681479
- Spag6l: (TS25, RT-PCR) PMID:21519551; (TS21, RT-PCR) PMID:21519551; 1 more
- Atp5pf: (TS22, RNA in situ) PMID:12466854; (TS22, RNA in situ) PMID:14681479
- Wnt10b: (TS26, RT-PCR) PMID:12702652
- Dtx1: (TS22, RNA in situ) PMID:14681479; (TS22, RNA in situ) PMID:17953485
- Klhl14: (TS23, RNA in situ) PMID:21267068
- Stk25: (TS22, RNA in situ) PMID:14681479
- Trpc3: (TS28, RT-PCR) PMID:19834762; (TS25, RT-PCR) PMID:19834762; 2 more
- Fbxo11: (TS27, RT-PCR) PMID:18219393
- Spag5: (TS20, RNA in situ) PMID:23351521; (TS22, RNA in situ) PMID:14681479
- Serpinf1: (TS22, RNA in situ) PMID:14681479
- Slx9: (TS22, RNA in situ) PMID:12466854
- Tpd52: (TS23, RNA in situ) PMID:21267068
- Ip6k2: (TS22, RNA in situ) PMID:14681479
- Ephb6: (TS22, RNA in situ) PMID:14681479; (TS27, RT-PCR) PMID:12684176
- Nme2: (TS22, RNA in situ) PMID:14681479
- Nampt: (TS22, RNA in situ) PMID:14681479
- Aldh1a1: (TS26, RT-PCR) PMID:16615129; (TS28, RT-PCR) PMID:16615129; 1 more
- Lrp5: (TS22, RNA in situ) PMID:14681479
- Syt7: (TS22, RNA in situ) PMID:14681479
- Adcy8: (TS22, RNA in situ) PMID:14681479; (TS22, RNA in situ) PMID:17953485
- Pafah1b1: (TS22, RNA in situ) PMID:14681479
- Ptges: (TS22, RNA in situ) PMID:14681479
- Mat2a: (TS23, RT-PCR) PMID:30753104; (TS28, RT-PCR) PMID:30753104; 1 more
- Vldlr: (TS22, RNA in situ) PMID:14681479
- Atp6v1h: (TS22, RNA in situ) PMID:14681479
- P4ha1: (TS22, RNA in situ) PMID:14681479
- Ghrl: (TS22, RNA in situ) PMID:14681479
- Ndufb8: (TS22, RNA in situ) PMID:14681479
- Pkd1l1: (TS28, RT-PCR) PMID:19834762; (TS26, RT-PCR) PMID:19834762; 2 more
- Igf1r: (TS24, RT-PCR) PMID:22159122; (TS28, RT-PCR) PMID:26235979; 3 more
- Calb2: (TS27, immunohistochemistry) PMID:17823936
- Btg3: (TS22, RNA in situ) PMID:12466854; (TS22, RNA in situ) PMID:14681479
- Pmel: (TS22, RNA in situ) PMID:14681479
- Kdm1b: (TS22, RNA in situ) PMID:14681479
- H1f10 (H1.10 linker histone): (TS24, immunohistochemistry) PMID:28766996
- Aco2: (TS22, RNA in situ) PMID:14681479
- Glrb: (TS22, RNA in situ) PMID:14681479
- Atp6v1a: (TS22, RNA in situ) PMID:14681479
- Ppox: (TS22, RNA in situ) PMID:14681479
- Pou4f3: (TS23, immunohistochemistry) PMID:9735355; (TS22, immunohistochemistry) PMID:9735355; 9 more
- Syne2: (TS23, RNA in situ) PMID:21267068; (TS22, RNA in situ) PMID:14681479
- Tnni3: (TS22, RNA in situ) PMID:14681479
- Abcf2: (TS22, RNA in situ) PMID:14681479
- Rtn2: (TS22, RNA in situ) PMID:14681479
- Tab2: (TS22, RNA in situ) PMID:14681479
- Wnt6: (TS22, RNA in situ) PMID:14681479
- Ldb3: (TS22, RNA in situ) PMID:14681479
- Hs3st1: (TS22, RNA in situ) PMID:14681479
- Tmc1: (TS28, RT-PCR) PMID:22105175; (TS28, RT-PCR) PMID:30108230; 2 more
- Cdh5: (TS22, RNA in situ) PMID:14681479
- Rdh10: (TS26, RT-PCR) PMID:18399539; (TS22, RNA in situ) PMID:18399539; 1 more
- Ptprm: (TS22, RNA in situ) PMID:14681479
- Acot7 (acyl-CoA thioesterase 7): (TS22, RNA in situ) PMID:14681479
- Rorb: (TS22, RNA in situ) PMID:14681479; (TS22, RNA in situ) PMID:17953485
- Penk: (TS22, RNA in situ) PMID:14681479
- Gnao1: (TS22, RNA in situ) PMID:14681479
- Sema3a: (TS22, RNA in situ) PMID:14681479
- Pxn: (TS28, immunohistochemistry) PMID:22446089; (TS27, immunohistochemistry) PMID:22446089
- Mcm7: (TS22, RNA in situ) PMID:14681479
- Melk: (TS22, RNA in situ) PMID:14681479
- Negr1: (TS22, RNA in situ) PMID:14681479
- Tmpo: (TS22, RNA in situ) PMID:14681479
- Pde4a: (TS22, RNA in situ) PMID:14681479
- Nedd1: (TS22, immunohistochemistry) PMID:18239929
- Sptbn5: (TS28, immunohistochemistry) PMID:18796539
- Calcb: (TS22, RNA in situ) PMID:14681479
- Spdef: (TS22, RNA in situ) PMID:14681479
- Neurog1: (TS26, RT-PCR) PMID:32246510; (TS22, RT-PCR) PMID:32246510
- Tesk1: (TS28, RT-PCR) PMID:30833597
- Slc19a1: (TS22, RNA in situ) PMID:12466854; (TS22, RNA in situ) PMID:14681479
- Ptch1: (TS20, RNA in situ) PMID:29139542
- Itga3: (TS22, RNA in situ) PMID:14681479
- Adarb2: (TS22, RNA in situ) PMID:14681479
- Kifc5b (kinesin family member C5B): (TS22, RNA in situ) PMID:14681479
- Prss8: (TS23, RNA in situ) PMID:21267068
- Gcnt1: (TS22, RNA in situ) PMID:14681479
- E2f3: (TS22, RNA in situ) PMID:14681479
- Aadac: (TS22, RNA in situ) PMID:14681479
- Suclg2: (TS22, RNA in situ) PMID:14681479
- Birc5: (TS22, RNA in situ) PMID:14681479
- Meox2: (TS23, RNA in situ) PMID:21267068
- Kif5a: (TS22, RNA in situ) PMID:14681479
- Amd1: (TS22, RNA in situ) PMID:14681479
- Lalba: (TS22, RNA in situ) PMID:14681479
- Hspb1: (TS28, RT-PCR) PMID:30833597
- Ogdh: (TS22, RNA in situ) PMID:14681479
- Aldoa (aldolase A, fructose-bisphosphate): (TS22, RNA in situ) PMID:14681479
- Ush1c: (TS28, immunohistochemistry) PMID:16301217
- Cnot1: (TS22, RNA in situ) PMID:14681479
- Golga4: (TS22, RNA in situ) PMID:14681479
- Acsl3: (TS22, RNA in situ) PMID:14681479
- Apod: (TS23, RNA in situ) PMID:21267068
- Pou3f2 (POU domain, class 3, transcription factor 2): (TS22, RT-PCR) PMID:35451126
- Pcx: (TS22, RNA in situ) PMID:14681479
- Tubb2b: (TS28, RT-PCR) PMID:26105993
- Efnb3: (TS27, RT-PCR) PMID:12684176; (TS22, RNA in situ) PMID:14681479; 1 more
- Pdk1: (TS22, RNA in situ) PMID:14681479
- Psat1: (TS22, RNA in situ) PMID:14681479
- Cdk5r1: (TS22, RNA in situ) PMID:14681479
- Cd38: (TS22, RNA in situ) PMID:14681479
- Map3k14: (TS22, RNA in situ) PMID:14681479
- Cdh23: (TS28, RT-PCR) PMID:25904789; (TS28, RT-PCR) PMID:19339464; 5 more
- Esrrb: (TS26, RNA in situ) PMID:18179891; (TS21, RT-PCR) PMID:21519551; 3 more
- Stxbp2: (TS23, RNA in situ) PMID:21267068
- Prkd2: (TS26, RNA in situ) PMID:16377259
- Mdh2: (TS22, RNA in situ) PMID:14681479
- Thbs2: (TS28, RT-PCR) PMID:24460873; (TS27, RT-PCR) PMID:24460873
- Cdh3: (TS22, RNA in situ) PMID:14681479
- Itga8: (TS24, immunohistochemistry) PMID:10742111; (TS22, RT-PCR) PMID:35451126; 1 more
- Echdc2: (TS22, RNA in situ) PMID:14681479
- Epha7: (TS27, immunohistochemistry) PMID:10640695; (TS27, RT-PCR) PMID:12684176; 2 more
- Mpz: (TS28, RT-PCR) PMID:30753104
- Firre: (TS23, RNA in situ) PMID:21267068
- Septin4 (septin 4): (TS28, RT-PCR) PMID:22575789; (TS28, immunohistochemistry) PMID:22575789
- Notch1: (TS23, RNA in situ) PMID:21267068; (TS24, RNA in situ) PMID:1764995
- Dlx3: (TS22, RNA in situ) PMID:14681479
- Cobl: (TS28, western) PMID:30157434; (TS27, RT-PCR) PMID:30157434; 2 more
- Limk2: (TS27, RT-PCR) PMID:30833597; (TS28, immunohistochemistry) PMID:30833597; 3 more
- Adcy5: (TS22, RNA in situ) PMID:14681479
- Ccnl2: (TS22, RNA in situ) PMID:14681479
- Twf1: (TS22, RNA in situ) PMID:14681479
- Hes5: (TS22, immunohistochemistry) PMID:22986312; (TS28, RNA in situ) PMID:19373512; 2 more
- Gfap: (TS26, immunohistochemistry) PMID:20152827; (TS22, RNA in situ) PMID:14681479
- Bcat2: (TS22, RNA in situ) PMID:14681479
- P4ha3: (TS22, RNA in situ) PMID:14681479
- Adcy9: (TS22, RNA in situ) PMID:14681479
- Nfix: (TS22, RNA in situ) PMID:14681479
- Chrnb2: (TS22, RNA in situ) PMID:14681479
- Cds2 (CDP-diacylglycerol synthase 2): (TS25, RNA in situ) PMID:9889000
- Pcyt2: (TS22, RNA in situ) PMID:14681479
- Bdnf: (TS22, RNA in situ) PMID:14681479; (TS22, RNA in situ) PMID:17953485
- Elf4: (TS22, RNA in situ) PMID:14681479
- Smpd1: (TS22, RNA in situ) PMID:14681479
- Gadd45g: (TS22, RNA in situ) PMID:14681479
- Dyrk1a: (TS22, RNA in situ) PMID:12466854
- Ppp1r3b: (TS23, RNA in situ) PMID:21267068
- Ctsk: (TS28, RT-PCR) PMID:27085457
- Ocln: (TS27, immunohistochemistry) PMID:29982980; (TS22, RNA in situ) PMID:14681479
- Lmx1a: (TS23, RNA in situ) PMID:19540218; (TS22, RNA in situ) PMID:14681479
- Ephb3 (Eph receptor B3): (TS27, RT-PCR) PMID:12684176
- Pde4d: (TS22, RNA in situ) PMID:14681479
- Asb4 (ankyrin repeat and SOCS box-containing 4): (TS22, RNA in situ) PMID:14681479
- Atp7b (ATPase, copper transporting, beta polypeptide): (TS22, RNA in situ) PMID:14681479
- Ptpru: (TS22, RNA in situ) PMID:14681479
- Gcat: (TS22, RNA in situ) PMID:14681479
- Sqstm1: (TS28, western) PMID:26235979; (TS26, western) PMID:26235979
- Apbb1: (TS22, RNA in situ) PMID:14681479
- Ndp: (TS27, knock-in reporter) PMID:21055480
- Calm2: (TS22, RNA in situ) PMID:14681479
- Abcc5: (TS22, RNA in situ) PMID:14681479
- Rnf11: (TS22, RNA in situ) PMID:14681479
- Hmx3: (TS23, RNA in situ) PMID:8541222
- Trpc6: (TS26, RT-PCR) PMID:19834762; (TS25, RT-PCR) PMID:19834762; 2 more
- Tle1: (TS22, RNA in situ) PMID:14681479
- Sox9: (TS22, RNA in situ) PMID:14681479
- Wnt2: (TS26, RT-PCR) PMID:12702652
- Calm3 (calmodulin 3): (TS22, RNA in situ) PMID:14681479
- Fth1: (TS22, RNA in situ) PMID:14681479
- Bhmt2: (TS23, RT-PCR) PMID:30753104; (TS28, RT-PCR) PMID:30753104; 1 more
- Acadm: (TS22, RNA in situ) PMID:14681479
- Scara3: (TS23, RNA in situ) PMID:21267068
- Sat1: (TS22, RNA in situ) PMID:14681479
- Mars1: (TS22, RNA in situ) PMID:14681479
- Scd2: (TS22, RNA in situ) PMID:14681479
- Plod1: (TS22, RNA in situ) PMID:14681479
- Erh: (TS22, RNA in situ) PMID:14681479
- Usp16: (TS22, RNA in situ) PMID:14681479
- Dusp16: (TS22, RNA in situ) PMID:14681479
- Kitl: (TS22, RNA in situ) PMID:14681479
- Ube4b: (TS22, RNA in situ) PMID:14681479
- Auts2: (TS22, RNA in situ) PMID:14681479
- Lap3: (TS22, RNA in situ) PMID:14681479
- Prkag2 (protein kinase, AMP-activated, gamma 2 non-catalytic subunit): (TS22, RNA in situ) PMID:14681479
- Wnt5a (WNT family member 5A): (TS22, RNA in situ) PMID:14681479; (TS26, RT-PCR) PMID:12702652
- Rarb: (TS22, RNA in situ) PMID:12464434; (TS26, RNA in situ) PMID:12464434
- Irx2: (TS22, RNA in situ) PMID:14681479
- Myo6 (myosin VI): (TS23, immunohistochemistry) PMID:9735355; (TS24, RT-PCR) PMID:12080385; 22 more
- Pcdha: (TS22, RNA in situ) PMID:14681479
- Dpysl3 (dihydropyrimidinase-like 3): (TS22, RNA in situ) PMID:14681479
- Sema7a: (TS22, RNA in situ) PMID:14681479
- Malat1: (TS27, RT-PCR) PMID:28819115; (TS28, RT-PCR) PMID:28819115; 1 more
- BC016548: (TS23, RNA in situ) PMID:21267068
- D16Ertd472e: (TS22, RNA in situ) PMID:14681479
- Myh14: (TS24, immunohistochemistry) PMID:14594953; (TS23, RNA in situ) PMID:21267068
- Sptbn4: (TS28, immunohistochemistry) PMID:18796539
- Ggt7: (TS22, RNA in situ) PMID:14681479
- Urod (uroporphyrinogen decarboxylase): (TS22, RNA in situ) PMID:14681479
- Dpf2 (double PHD fingers 2): (TS22, RNA in situ) PMID:14681479
- Slc39a8: (TS23, RNA in situ) PMID:21267068
- Pak4: (TS22, RNA in situ) PMID:14681479
- Irx3: (TS22, RNA in situ) PMID:14681479; (TS23, RNA in situ) PMID:21267068
- Mvk: (TS22, RNA in situ) PMID:14681479
- Trpm6: (TS26, RT-PCR) PMID:19834762; (TS28, RT-PCR) PMID:19834762; 2 more
- H2bc4: (TS22, RNA in situ) PMID:14681479
- Atg9a: (TS26, RT-PCR) PMID:26235979; (TS27, RT-PCR) PMID:26235979; 1 more
- BC006965: (TS23, RNA in situ) PMID:21267068
- Septin9: (TS28, RT-PCR) PMID:22575789
- Mdk: (TS22, RNA in situ) PMID:14681479
- Pnpo: (TS22, RNA in situ) PMID:14681479
- Zswim6: (TS27, immunohistochemistry) PMID:25105228
- S100a10: (TS22, RNA in situ) PMID:14681479
- Ahcy: (TS23, RT-PCR) PMID:30753104; (TS28, RT-PCR) PMID:30753104; 1 more
- Six2: (TS22, RNA in situ) PMID:14681479
- Nrip1: (TS22, RNA in situ) PMID:14681479
- Dkk4: (TS22, RNA in situ) PMID:14681479
- Gpc4: (TS23, RNA in situ) PMID:21267068
- Cndp2: (TS22, RNA in situ) PMID:14681479
- Gclm (glutamate-cysteine ligase, modifier subunit): (TS23, RT-PCR) PMID:30753104; (TS28, RT-PCR) PMID:30753104; 1 more
- Gpam: (TS22, RNA in situ) PMID:14681479
- Nek6: (TS22, RNA in situ) PMID:14681479
- Atp6v1e1: (TS22, RNA in situ) PMID:14681479
- Ngfr: (TS24, immunohistochemistry) PMID:20152827; (TS22, RNA in situ) PMID:14681479; 2 more
- Col6a1: (TS22, RNA in situ) PMID:14681479
- Ccn1: (TS22, RNA in situ) PMID:14681479
- Llgl1 (LLGL1 scribble cell polarity complex component): (TS22, RNA in situ) PMID:14681479
- Hnf1b (HNF1 homeobox B): (TS22, RNA in situ) PMID:14681479
- Adk: (TS22, RNA in situ) PMID:14681479
- Jag1: (TS21, RT-PCR) PMID:22159122; (TS24, RNA in situ) PMID:16410827; 3 more
- Ces2g: (TS22, RNA in situ) PMID:14681479
- Slc14a1: (TS22, RNA in situ) PMID:14681479
- Srebf1: (TS22, RNA in situ) PMID:14681479
- E2f6: (TS22, RNA in situ) PMID:14681479
- Dpysl2: (TS22, RNA in situ) PMID:14681479
- Pdgfc: (TS23, RNA in situ) PMID:21267068
- Tgfbi: (TS24, RNA in situ) PMID:12963107; (TS22, RNA in situ) PMID:12963107; 4 more
- Pkd2l1: (TS26, RT-PCR) PMID:19834762; (TS25, RT-PCR) PMID:19834762; 2 more
- Fzd7: (TS22, RNA in situ) PMID:14681479
- Cntn1: (TS22, RNA in situ) PMID:14681479
- Tgm2: (TS22, RNA in situ) PMID:14681479
- Mtr: (TS28, RT-PCR) PMID:30753104; (TS26, RT-PCR) PMID:30753104; 1 more
- Hecw1 (HECT, C2 and WW domain containing E3 ubiquitin protein ligase 1): (TS22, RNA in situ) PMID:14681479
- Pde7b: (TS22, RNA in situ) PMID:14681479
- Manba: (TS22, RNA in situ) PMID:14681479
- Top2a: (TS22, RNA in situ) PMID:14681479
- Sstr4 (somatostatin receptor 4): (TS28, immunohistochemistry) PMID:25149275
- Aqp1: (TS28, RT-PCR) PMID:12031518; (TS26, RT-PCR) PMID:12031518; 2 more
- Actr10: (TS22, RNA in situ) PMID:14681479
- Cdh6: (TS22, RNA in situ) PMID:14681479
- Plxnb1: (TS22, RNA in situ) PMID:14681479
- Slc39a3: (TS22, RNA in situ) PMID:14681479
- Vdac2: (TS22, RNA in situ) PMID:14681479
- Fgf5: (TS22, RNA in situ) PMID:14681479
- Ndn: (TS22, RNA in situ) PMID:14681479
- Ccnd1: (TS27, immunohistochemistry) PMID:19854167; (TS28, immunohistochemistry) PMID:19854167; 2 more
- Kctd12: (TS28, immunohistochemistry) PMID:15357420
- Calm1: (TS22, RNA in situ) PMID:14681479
- Enc1: (TS22, RNA in situ) PMID:14681479
- Foxf2: (TS22, RNA in situ) PMID:14681479
- St8sia1: (TS22, RNA in situ) PMID:14681479
- Gnai2: (TS22, RNA in situ) PMID:14681479
- Hars1: (TS22, RNA in situ) PMID:14681479
- Adad1: (TS23, RNA in situ) PMID:21267068
- Plch2: (TS22, RNA in situ) PMID:14681479
- P3h4: (TS22, RNA in situ) PMID:14681479
- Dpyd: (TS22, RNA in situ) PMID:14681479
- Dclk2 (doublecortin-like kinase 2): (TS22, RNA in situ) PMID:14681479
- Mis18a: (TS22, RNA in situ) PMID:14681479
- Ctnna1: (TS22, RNA in situ) PMID:14681479
- Ganab: (TS22, RNA in situ) PMID:14681479
- Ca13 (carbonic anhydrase 13): (TS27, RNA in situ) PMID:23233153; (TS28, RNA in situ) PMID:23233153; 3 more
- Cbr1: (TS22, RNA in situ) PMID:12466854
- Lta4h: (TS22, RNA in situ) PMID:14681479
- Tmeff1: (TS22, RNA in situ) PMID:14681479
- Acaca: (TS22, RNA in situ) PMID:14681479
- Man1a2: (TS22, RNA in situ) PMID:14681479
- Memo1 (mediator of cell motility 1): (TS22, RNA in situ) PMID:12466854; (TS22, RNA in situ) PMID:14681479
- Plxnb2: (TS22, RNA in situ) PMID:14681479; (TS22, RNA in situ) PMID:15661641
- Ndufs4: (TS22, RNA in situ) PMID:14681479
- Nr2f1 (nuclear receptor subfamily 2, group F, member 1): (TS22, RNA in situ) PMID:7947324
- Sparc: (TS25, RNA in situ) PMID:8119487; (TS25, immunohistochemistry) PMID:8119487
- Ndufb3: (TS22, RNA in situ) PMID:14681479
- Mapk8ip2: (TS22, RNA in situ) PMID:14681479
- Septin7: (TS28, RT-PCR) PMID:22575789; (TS22, RNA in situ) PMID:14681479; 2 more
- Rbm4: (TS22, RNA in situ) PMID:14681479
- Hmgcs1: (TS22, RNA in situ) PMID:14681479
- Ghitm (growth hormone inducible transmembrane protein): (TS22, RNA in situ) PMID:14681479
- Cxcl12: (TS22, RNA in situ) PMID:14681479
- Pcdhg: (TS22, RNA in situ) PMID:14681479
- Gpr142: (TS26, RNA in situ) PMID:16378626
- Bcat1: (TS22, RNA in situ) PMID:14681479
- Septin6 (septin 6): (TS28, RT-PCR) PMID:22575789
- Tbx3: (TS23, RNA in situ) PMID:21267068
- Lef1: (TS22, RNA in situ) PMID:14681479
- Slc36a2: (TS22, RNA in situ) PMID:14681479
- Hmox1: (TS22, RNA in situ) PMID:14681479
- Pln: (TS22, RNA in situ) PMID:14681479
- Gch1: (TS22, RNA in situ) PMID:14681479
- Sptlc2: (TS22, RNA in situ) PMID:14681479
- Setd4: (TS22, RNA in situ) PMID:12466854
- Zfp536: (TS23, RNA in situ) PMID:21267068
- Cpt2: (TS22, RNA in situ) PMID:14681479
- Ywhag: (TS22, RNA in situ) PMID:14681479
- Clic6: (TS22, RNA in situ) PMID:12466854; (TS22, RT-PCR) PMID:35451126
- Itsn1: (TS22, RNA in situ) PMID:14681479
- Hepacam: (TS22, RNA in situ) PMID:14681479; (TS22, RNA in situ) PMID:17953485
- Onecut3: (TS22, RNA in situ) PMID:14681479
- Mcoln2: (TS26, RT-PCR) PMID:19834762; (TS25, RT-PCR) PMID:19834762; 2 more
- Trpm2: (TS26, RT-PCR) PMID:19834762; (TS27, RT-PCR) PMID:19834762; 3 more
- Ncor1: (TS22, RNA in situ) PMID:14681479
- Rbm11: (TS22, RNA in situ) PMID:14681479
- Hlf: (TS22, RNA in situ) PMID:14681479
- Gjb2: (TS22, RNA in situ) PMID:14681479; (TS25, immunohistochemistry) PMID:10751667; 1 more
- Cerk: (TS22, RNA in situ) PMID:14681479
- Cox6b1: (TS22, RNA in situ) PMID:14681479
- Sall2: (TS24, RNA in situ) PMID:15226823
- Atg5: (TS27, RT-PCR) PMID:26235979; (TS28, RT-PCR) PMID:26235979; 1 more
- Ankrd13b: (TS27, immunohistochemistry) PMID:29229865
- Kirrel3: (TS27, immunohistochemistry) PMID:18022324; (TS25, immunohistochemistry) PMID:18022324; 1 more
- Kcnj10 (potassium inwardly-rectifying channel, subfamily J, member 10): (TS28, RT-PCR) PMID:30753104
- Pak1: (TS22, RNA in situ) PMID:14681479
- Tnfrsf11b: (TS28, RT-PCR) PMID:27085457
- Idh1: (TS22, RNA in situ) PMID:14681479
- Gucy1b1: (TS22, RNA in situ) PMID:14681479
- Gstp1 (glutathione S-transferase, pi 1): (TS22, RNA in situ) PMID:14681479
- Adar: (TS22, RNA in situ) PMID:14681479
- Dixdc1: (TS25, RNA in situ) PMID:16378754
- Pkd2: (TS28, RT-PCR) PMID:19834762; (TS26, RT-PCR) PMID:19834762; 2 more
- Slc12a2 (solute carrier family 12, member 2): (TS27, RNA in situ) PMID:11287208
- Nefh: (TS28, immunohistochemistry) PMID:27162350; (TS28, immunohistochemistry) PMID:33015071; 2 more
- Scg2: (TS22, RNA in situ) PMID:14681479
- Otog: (TS23, RNA in situ) PMID:21267068; (TS28, knock-in reporter) PMID:11506947
- Pgam2: (TS22, RNA in situ) PMID:14681479
- Glud1: (TS22, RNA in situ) PMID:14681479
- Prim2: (TS22, RNA in situ) PMID:14681479
- Clrn2 (clarin 2): (TS28, RT-PCR) PMID:31448880; (TS25, RT-PCR) PMID:31448880
- Prr15: (TS25, RNA in situ) PMID:12768423; (TS23, RNA in situ) PMID:12768423; 2 more
- Cdk2: (TS22, RNA in situ) PMID:14681479
- Slc16a2: (TS28, RNA in situ) PMID:21878515; (TS26, RT-PCR) PMID:21878515; 3 more
- Crabp1: (TS22, RNA in situ) PMID:14681479; (TS22, western) PMID:8306874; 2 more
- Bckdhb: (TS22, RNA in situ) PMID:14681479
- Map1lc3b: (TS28, immunohistochemistry) PMID:35394837; (TS28, western) PMID:26235979; 1 more
- Fyn: (TS22, RNA in situ) PMID:14681479
- Gpr88: (TS22, RNA in situ) PMID:14681479
- Gpld1: (TS22, RNA in situ) PMID:14681479
- Pik3r3: (TS22, RNA in situ) PMID:14681479
- Ccdc88a: (TS27, immunohistochemistry) PMID:29229865
- Trpc1: (TS27, RT-PCR) PMID:19834762; (TS26, RT-PCR) PMID:19834762; 2 more
- Ryk: (TS22, RNA in situ) PMID:14681479
- Ror1: (TS28, RT-PCR) PMID:27162350; (TS22, RNA in situ) PMID:14681479
- Impa2: (TS22, RNA in situ) PMID:14681479
- Dio2: (TS28, northern) PMID:19095741; (TS25, northern) PMID:19095741; 5 more
- Igfbpl1: (TS22, RNA in situ) PMID:14681479; (TS22, RNA in situ) PMID:17953485
- Aprt: (TS22, RNA in situ) PMID:14681479
- Fmn1: (TS28, RT-PCR) PMID:30833597
- Map3k2 (mitogen-activated protein kinase kinase kinase 2): (TS22, RNA in situ) PMID:14681479
- Mycn: (TS23, RNA in situ) PMID:8150745; (TS22, RNA in situ) PMID:21448975
- Sstr5 (somatostatin receptor 5): (TS28, immunohistochemistry) PMID:25149275

Structure: cochlea
Identifier: EMAPA:17597
Parent terms: part of inner ear
Child terms with annotated genes: cochlear duct (346); organ of Corti (207); cochlea epithelium (276); osseus cochlea (32)
